Drugs and their targets in the Therapeutic Target Database (DSigDB)
Organism: Homo sapiens

CHEMBL293511: inhibitor of AGTR2
CHEMBL85595: inhibitor of AGTR2
CHEMBL216061: inhibitor of AGTR2
UNII-9242RO5URM: antagonist of AGTR2; drug s of AGTR2
CHEMBL9599: inhibitor of AGTR2
PD 123319: inhibitor of AGTR2
CHEMBL292150: inhibitor of AGTR2
Azilsartan: inhibitor of AGTR1; antagonist of AGTR2; drug s of AGTR2
Sar-Arg-Val-Tyr-Ile-His-Pro-Ala: inhibitor of AGTR2
Candesartan cilexetil: antagonist of AGTR2; drug s of AGTR2
Sar-Arg-Val-Tyr-Ile-His-Pro-Ile: inhibitor of AGTR2
CHEMBL9714: inhibitor of AGTR2
Forasartan: antagonist of AGTR1; drug s of AGTR1; inhibitor of AGTR2
AZILSARTAN MEDOXOMIL: antagonist of AGTR2; drug s of AGTR2
CHEMBL7550: inhibitor of AGTR2
5-methylenearisteromycin: inhibitor of AHCY
CHEMBL231952: inhibitor of AHCY
d-eritadenine: inhibitor of AHCY
5'-S-ethyl-5'-thioadenosine: inhibitor of AHCY
3'-OXO-ADENOSINE: inhibitor of AHCY
(D)-Eritadenine: inhibitor of AHCY
CHEMBL496927: inhibitor of AHCY
FLUORO-NEPLANOCIN A: inhibitor of AHCY
CHEMBL525000: inhibitor of AHCY
noraristeromycin: inhibitor of AHCY
Neplanocin A: inhibitor of AHCY
aristeromycin: inhibitor of AHCY, ADORA1, ADORA2A
2,2,2-TRIFLUOROETHANOL: inhibitor of AKR1A1
4-Methylpyrazole: inhibitor of AKR1A1; drug s of AKR1A1
3,5-DICHLOROSALICYLIC ACID: inhibitor of AKR1A1, AKR1B1
Minalrestat: inhibitor of AKR1A1, AKR1B1
indole, 20: inhibitor of AKR1B1
quercitrin: inhibitor of AKR1B1
Zenarestat: inhibitor of AKR1B1, ELANE; drug s of AKR1B1
Tingenone: inhibitor of AKR1B1
SureCN6206394: inhibitor of AKR1B1
CHEMBL64312: inhibitor of AKR1B1
Lidorestat: inhibitor of AKR1B1
AC1NUSLN: inhibitor of AKR1B1
5616-30-8: inhibitor of AKR1B1
